Gene list: ventricular septum development
Species: Homo sapiens
Database: Harmonizome dataset GO Biological Process Annotations 2025
Description: The progression of the ventricular septum over time from its formation to the mature structure. (Gene Ontology, GO_0003281)
Link: http://amigo.geneontology.org/amigo/term/GO:0003281
Set type: biological process
Association: gene-biological process associations from curated gene annotations
Measurement: association by literature curation

Genes (39):
PDE2A, ADAMTS19, BMPR2, TGFB2, STRA6, HEY1, PROX1, BMPR1A, SLIT2, SOX4, ZFPM2, MDM4, LOC102724023, HECTD1, SMAD7, CITED2, TGFBR3, ZFPM1, NOG, SLIT3, GJA5, DAND5, ACVR1, SALL1, SMAD4,
MATR3, NKX2-5, TGFBR2, TGFBR1, HEYL, NOTCH1, ROBO2, HEY2, ROBO1, GATA3, GATA4, TBX5, APLNR, SOX11
